Organism: Mus musculus
Source: miEAA, GO Annotations indirect mature

microRNAs (12):
- mmu-miR-224-5p
- mmu-miR-26a-5p
- mmu-miR-125b-2-3p
- mmu-miR-125b-5p
- mmu-miR-124-3p
- mmu-miR-3473d
- mmu-miR-17-5p
- mmu-miR-758-3p
- mmu-miR-19b-3p
- mmu-miR-149-5p
- mmu-miR-674-5p
- mmu-miR-3065-5p

microRNA set: CTPase activity (GO:0043273)
